Organism: Danio rerio
Source: FishEnrichr library GO Biological Process GeneRIF
Set type: genes linked to the term through PubMed papers that mention both

Genes (14):
nav3, sfrp5, vox, tgfb1a, prdm1a, rargb, fgf8a, bmper, ldb2a, chrd, pou5f3, twsg1a, smad7, ndr1

Gene set: positive regulation of BMP signaling pathway (GO:0030513)
